Organism: Homo sapiens
Source: Harmonizome dataset GeneRIF Biological Term Annotations
Set type: biological term
Association: gene-biological term associations from literature-supported statements describing functions of genes
Measurement: association by literature curation

Genes (724):
UBA2, TGM2, NPFFR2, PRKCB, MITD1, CACNA1C, RAP1A, ORAI1, MAPK8, RAD50, PDGFRA, MBL2, RPLP1, CHTOP, NR3C1, GRIA2, KDR, PSMB5, RAD18, TSEN54, RBPJL, ABCC8, TNNI3, ATP1B1, ARHGEF18,
RGS2, MLYCD, PSENEN, NOX5, TERF1, IFNAR1, VAV2, TREX2, CSNK2A1, NUCB2, DDB1, ITGA2, GLRA1, ATM, HBG2, CSTF2, IFNGR2, PSMB8, S100A8, NDUFA3, ATP6V0B, FTL, SLC29A1, EGLN3, PRKAB2,
CLCN5, POLD4, MAPK3, MSH2, TRPM3, KCNG3, NDUFA5, SLC26A5, P2RX5, PRKAA2, HBA1, AICDA, FOS, CRYAA, CCNT1, CUBN, IDH3B, C1QA, CHRNB2, GNAO1, FTH1, SMG1, MTOR, C1QC, COX4I1,
PSMB1, MYO1C, EXOSC7, KLF4, XRCC6, ITGA6, DIS3L, KMT2C, EXOSC6, GNA13, ITGA2B, MAPK9, CXCL12, PDE6A, FLNB, MSH5, BACE1, SNAI1, KCNB1, HBA2, ALDOB, TRPV1, CHMP2A, ITGB3, CCNA2,
GRIN2A, CCT4, NUF2, PSMA4, ANAPC5, SCNN1A, CSNK2A2, DAG1, VTA1, CHMP2B, RRM2, EIF5B, GPHB5, MIR181A1, ABCB1, KMT2D, POLG, KCNN4, SF3B2, SULT1A1, COX6C, HTR3C, XRCC5, XPO5, GNAQ,
GSTP1, INHBB, NOC2L, TERT, TAF1A, NBN, ITGB6, PTHLH, GRIN2C, COA3, ACE2, CSF2RB, PRKAB1, IL2RB, GRIN2B, PSME1, C8A, TAP1, GABBR1, JAKMIP1, GLRB, IL1B, CASR, GIPC1, PREX1,
VPS4B, TLR3, TLR2, CDA, MRPS22, KCNQ2, CANX, TRPC3, PPP4R4, DCTN2, PIK3R1, CLIC1, ANAPC4, SP1, ATP1B2, MPO, CRYBB2, RAC1, AP1G2, HEXA, P2RX3, ATP6V1E1, DCAF1, IKBKE, NDUFA8,
CCR2, FST, WDR33, CCT7, KCNE2, CHRND, RYR1, BRCA1, GNPTAB, GEMIN5, CHRNE, ITGAL, MUC5AC, RAPH1, EIF2S2, TBP, CXADR, COX5A, EXOC4, OS9, ABCA1, CUL7, CHEK1, POLE, S100A2,
SLC1A1, PLAT, NELFB, CPSF4, SCNN1D, RBPJ, SAE1, GNPTG, HSPB6, PPP2R2A, SPIRE1, NUCB1, SPTLC1, CAMK4, SCN1A, SDHD, RRM2B, IL16, RASD2, POLR3A, ASGR1, NCF1C, EXOSC2, SLX4, CHMP3,
GABRG1, DTNBP1, ARHGEF25, GNA12, CASP2, TUBA4A, AP1M2, GNAI1, MUC4, DLGAP2, HTR3E, MYC, HBG1, AMN, KCNMB1, DLG2, SLC31A1, WAPL, RPS6KA1, ACHE, TRPC1, IL10RB, CRYBA1, KCNJ2, SMAD2,
CERT1, COX7A1, PPP2R2D, CNGB3, PIK3R5, VPS28, DDX42, ADCY2, NELFA, FOSB, NHLRC1, MUC1, EXOSC5, TERF2, KCNMB2, REL, KCND2, TAP2, MT-CO1, CCNG2, HBB, PRKAR1A, MGAM, KCNQ3, CHD4,
RPL11, CUL1, STXBP1, BMPR2, PPP2R5A, GABBR2, TRAPPC1, LAMA1, GNB1, CACNA1F, PRKAG1, SLC9A1, PAH, TTR, TARBP2, ACE, PLCL1, CASP8, PRKACB, SLC2A1, PMS2, KCNA4, PRKACG, TFRC, CDH1,
KCNJ9, SNX27, NUDT21, MRE11, HSPB1, COX7A2L, CXCR4, EXOSC9, EIF3I, CHRNA4, LMAN1L, LTB4R, PSMC1, PSMB9, GRIA4, ASIC2, SCNN1B, ELP5, YY1, TAF1, ALDH2, PRKG1, GINS4, INHA, F13A1,
WDR5, KCNMA1, DSCC1, RHOA, LRP8, PRKCE, POP1, ANGPT1, TSNAX, GPSM3, NOX4, CACNA2D1, PCNA, PLCB2, ASGR2, IFNLR1, JUND, CACNA1B, NDUFB7, EXOC1, BDNF, IL27, COG5, EIF3A, KCTD5,
GABRA6, RPLP2, TSN, CRYBB1, NFKB1, GTF2F1, GNB2, CUL9, TEK, MAF1, ERCC3, OMA1, EIF2B2, DDX46, CNGA3, PPP1R9B, KPNA1, PPP2R5B, IL3RA, ATP6V0E1, PIK3CG, PRKCA, DLG1, PRKAG2, PIK3R6,
CCND1, IFNGR1, HIF1A, KCNS3, MIR181D, BIRC2, TOP2A, LIG4, NELFE, TRPV4, NMNAT1, GABRG2, DNMT3L, OPA1, CACNB1, MB, STIM1, IL6ST, CASP3, MT-ND1, CRYAB, GRIN1, AQP2, GRIA3, NOS1,
MIR181C, COX6B1, KCNQ5, NDUFAF2, KCNJ5, EXOSC8, SUPT20H, ITGA5, PJA1, POLD1, GNA15, EIF2B3, ATP1A3, DTNB, TIMM21, FLT1, TRPV6, KCNE1, BLM, SCN9A, CHRNB4, PDIA3, ATP12A, ZFP36, GABRA3,
PPP2R5D, EIF2B1, KCNJ3, PTGES3, ITGA3, BCHE, GTF3C1, PSME2, C8B, COX6A1, CDK9, INHBC, NDUFA12, EIF2B5, RB1, GRK3, RARA, GRIA1, ITGB5, ATP6V0D1, ADCY5, CACNA1G, ITGAM, U2AF2, PCP2,
UBTF, FOXI1, TAF12, IFNAR2, HDAC1, PTF1A, RICTOR, CPSF6, PIK3CA, B2M, RELB, CHRNA3, CENPA, GHR, LPL, CDC42, PSMG3, KCNJ12, GM2A, ITGB2, COMMD1, POLR2M, ALDH1B1, AKIP1, PRKAA1,
ADCY6, PRKAR2B, ARID1A, SPTB, RUVBL1, SPTLC2, DLGAP1, KCNJ6, CSNK1D, PDHB, MIR181B1, CD3D, KIT, TRIM5, S100A9, ITGB4, MASP2, VPS4A, SSRP1, CXCL8, GABRE, AP1S2, KCNQ4, GRM4, BRCA2,
SUPT7L, JUNB, PXK, CYBA, GRIN3A, SPTA1, MSH3, TMOD1, PRMT3, CCT5, ATP4B, NELFCD, PSMC5, IGF1, EXOSC3, ESR1, SMARCA5, IQGAP1, UBD, C1QB, PDE6G, CNOT7, EGR1, NRG1, U2AF1,
TRPC4, P2RX6, ITGA4, NCF2, PPP4C, ATP6V1A, TSHR, CHRNA5, POLR2J, IL6R, CHRNA7, EGF, DBF4, SMARCA2, EPAS1, SDHA, KCNV2, SPTBN2, ITGA1, TYROBP, ACD, TAF4, CDC45, TINF2, NDOR1,
UBQLN1, ESR2, KPNB1, CHFR, MED1, CPS1, CDC7, ANXA2, EIF2S1, F13B, RMI2, GABRB3, GPS2, RAP1B, CUL4A, COG7, APCS, FHIT, SYK, AKT2, IL12B, CACNA1H, FOSL1, GABRR1, DGCR6,
CHRNB3, DMC1, TREM2, AKAP1, EPHB2, KCNN3, CACNB2, KLHL15, PRKACA, CCL2, USP22, SLIRP, LAMC2, POLR3B, CSNK1E, INO80, GNGT1, PTPN5, INHBA, COX7B, INHBE, ALYREF, CGA, DIS3, IL2RA,
HSPB2, APP, PSMB10, NCOR2, RIC3, IL12A, NXF1, ASIC1, GRK2, GABRR2, MAPK1, SDHB, SLC10A1, GPHN, KCNMB4, VWF, S100A10, PSMA7, ATP1A1, DPP6, ITGB1, CHRNA6, FN1, SDHC, ARRB1,
JUN, PRR5L, NEDD4L, IL15, RELA, PRR5, GCG, LAMA5, USP6, BMP2, EIF3M, HP, MLH1, DLG4, G6PD, TRPC6, NDUFS6, GABRG3, PDE6B, POLR3E, GABRB2, NDUFS4, CHTF8, TAF7, HCFC1,
STT3B, IDH3G, SMARCA4, HTR3A, NDC80, SOD1, SCNN1G, CSNK2B, KCNH2, PNPT1, HSPA5, PPP2R2B, HTR3B, P2RX2, MASP1, XRCC4, RMI1, MMP3, SS18, EXOSC4, TNFSF11, CERS5, ERP44, PPP1R3D, IDH3A,
MMP1, MPV17L2, GNAS, CUL3, ATP6V0D2, RAD1, SPTLC3, RADIL, HTR3D, KCNG4, VHL, GNA11, EXOSC10, KCND3, SLC3A1, PIK3CB, CPSF7, BTK, GNGT2, MUC5B, EIF2B4, MCM2, TP53, LIF, POLR1G,
CHTF18, PRKDC, KAT7, CNOT8, MSH4, PLCD1, CHRNB1, SCN1B, CGB3, ELP6, EXOSC1, IL2RG, AGO2, KCNQ1, ACTL6A, ARNT, EPM2A, ITGAV, DEGS1, SLC4A1, PSEN1, E2F1, GABRA1, KCNA5

Gene set: subunits
